# 18400362-Figure2a

Organism: Homo sapiens
Source: Harmonizome dataset GeneSigDB Published Gene Signatures
Set type: PubMedID
Association: gene-PubMedID associations by PubMedID of publication reporting gene signature
Measurement: association by data aggregation

Genes (15):
- IKBKG (inhibitor of nuclear factor kappa B kinase regulatory subunit gamma)
- NFKB1 (nuclear factor kappa B subunit 1)
- CHUK (component of inhibitor of nuclear factor kappa B kinase complex)
- CD40LG (CD40 ligand)
- NFKBIA (NFKB inhibitor alpha)
- TNFAIP3 (TNF alpha induced protein 3)
- MAP3K14 (mitogen-activated protein kinase kinase kinase 14)
- TRAF3 (TNF receptor associated factor 3)
- MAP3K1 (mitogen-activated protein kinase kinase kinase 1)
- RELA (RELA proto-oncogene, NF-kB subunit)
- DUSP1 (dual specificity phosphatase 1)
- CD40 (CD40 molecule)
- TRAF6 (TNF receptor associated factor 6)
- ELP1 (elongator acetyltransferase complex subunit 1)
- IKBKB (inhibitor of nuclear factor kappa B kinase subunit beta)

Study: PMID:18400362
Link: http://genesigdb.org/genesigdb/signaturedetail.jsp?signatureId=18400362-Figure2a
